ZNF492 (zinc finger protein 492)
Homo sapiens, ChEA3 tissue library, circulatory

Content: genes co-expressed with the factor in samples of this tissue

Co-expressed genes (300):
EFCAB11, KCNJ16, SHH, MAP3K9, CTC-479C5.12, SOCS2, NR6A1, MINAR2, RP11-362F19.2, CLEC3A, SERPINB10, CTSW, CCNB3P1, LILRA5, HOMER2, AC005086.2, IBA57, MS4A10, FGF8, NOS2P3, EYA1, RP11-643G16.4, KCNH6, TTPA, RP11-484L7.1,
RPL7P41, CTB-159G17.3, SLC3A1, TPM4P1, C10orf67, C1orf167, RND2, ZNF385C, RUNDC3A, RP11-628J14.1, SLC25A45, PAX9, MARVELD3, TEDDM1, SEZ6, AC110926.4, RP11-480I12.9, RIPPLY3, FFAR2, CNR2, BSND, CPEB1, CRIPTO3, TRIML2, EIF3EP2,
SYT12, FABP5P3, METTL16, KLK11, ADAM29, OLA1P2, PSPN, PAQR7, ZSCAN4, FANCD2, BCL2L14, RPL21P135, CEACAM8, CNTD1, CICP27, LCMT2, RP11-15G8.1, OPRK1, PNPLA1, RP11-34P1.1, ARHGAP44, AICDA, DPP6, MTCO1P25, LLNLF-187D8.1,
OR51E2, DUXAP7, AZU1, MRLN, CFAP251, LDLRAD1, GEMIN6, FAM76A, ABC7-42418200C9.1, AARS1P1, ABC12-47043100G14.2, ABHD17AP7, AC003958.6, AC004062.2, AC004866.1, AC005040.3, AC005042.1, AC005176.1, AC005176.3, AC005178.1, AC005626.3, AC005741.2, AC005777.3, AC005794.1, AC006070.12,
AC006133.7, AC006328.1, AC006328.9, AC006335.10, AC006390.4, AC006499.9, AC007115.3, AC007322.1, AC007322.3, AC007322.5, AC007742.3, AC007967.2, AC007967.4, AC008622.1, AC008641.1, AC008984.7, AC009161.1, LINC03052, AC009237.6, AC009477.7, AC009480.4, AC009491.1, AC009892.2, AC009947.5, AC009969.1,
AC010086.5, AC010141.1, AC010141.6, AC010141.8, AC010154.2, AC010518.2, AC010518.3, AC011233.2, AC011380.1, AC012005.2, AC012075.1, AC012363.1, AC013410.2, AC013442.1, AC015818.6, AC016734.1, AC018696.4, AC018880.1, AC018902.1, AC019185.3, AC022210.1, AC023274.4, AC023274.6, AC024082.3, AC026449.1,
AC027124.2, AC027124.3, AC053503.2, AC055866.1, AC062016.3, AC063956.1, AC063956.2, AC068287.1, AC069499.1, AC073130.2, AC073464.6, AC078974.2, AC087499.8, AC087651.1, AC090955.5, AC091069.1, AC091304.1, AC092170.1, AC092601.1, AC092628.3, AC097463.2, AC097499.2, AC098784.1, AC103563.3, AC103563.6,
AC104581.1, AC105009.1, AC106901.1, AC112719.1, AC114755.2, AC126407.1, AC127391.3, AC133104.2, AC136616.3, AC137675.1, AC138623.1, AC171558.2, ADAM20P3, AF196972.10, AF228730.5, AF238380.8, AGPAT5P1, AL031601.4, AL049872.1, AL135842.1, AL138751.1, AL158839.1, AL162426.1, AL356135.1, AL591704.7,
AL645922.1, AP000244.11, AP000350.8, AP000567.27, AP000648.3, AP000705.6, AP000859.4, AP001506.1, AP001888.1, AP006294.2, AP1B1P2, APOOP3, ARAFP1, ARAFP2, ARAFP3, ARL2BPP7, ARL2BPP8, ARL5AP1, ATP5MC1P8, ATP6V0E1P4, B3GNT2P1, BCRP9, BNIP3P31, BOD1P2, BOLA3P1,
BPY2DP, BRD9P1, BRK1P2, BRWD1P1, BRWD1P2, BTBD7P2, BTG4P1, BUB1P1, C1QL1P1, CDRT15P5, C2orf69P4, CALML5, CDY12P, CDY13P, CDY14P, CDY15P, CDY17P, CDY19P, CDY1B, CDY23P, CDY2B, CDY5P, CDY8P, CDY9P, CEND1P1,
CFTRP3, CH17-132F21.4, CH17-184J24.2, CH17-184J24.3, CH17-184J24.4, CH17-184J24.5, CH17-212P11.6, CH17-212P11.8, CH17-220P3.1, CH17-220P3.2, CH17-220P3.3, CH17-223I5.1, CH17-223I5.10, CH17-223I5.7, CH17-333M13.2, CH17-60O17.6, CHEK2P3, CHEK2P4, CLUHP2, COX6CP8, CR753845.1, CR759815.1, CR847794.1, CRIP1P1, CRYGEP,
CRYGGP, CST11, CST9LP2, CSTP1, CT45A8, CT45A9, CT476828.1, CT476828.10, CT476828.11, CT476828.12, CT476828.13, CT476828.14, CT476828.15, CT476828.16, CT476828.17, CT476828.18, CT476828.19, CT476828.2, CT476828.22, CT476828.23, CT476828.24, CT476828.25, CT476828.3, CT476828.4, CT476828.6
